Structure: ABalpappaaa
Species: Caenorhabditis elegans
Database: WormBase anatomy annotations
Description: embryonic cell
Identifier: WBbt:0006724
Parent terms: is a apoptotic cell; is a embryonic cell

Genes expressed here (3):
- egl-18 (Putative transcription factor egl-18): WBPaper00004833
- elt-6 (Transcription factor elt-6): WBPaper00004833
- hcp-3 (Histone H3-like centromeric protein hcp-3): uncertain, WBPaper00005281
